combinations
Homo sapiens, Harmonizome dataset GeneRIF Biological Term Annotations

Set type: biological term
Association: gene-biological term associations from literature-supported statements describing functions of genes
Measurement: association by literature curation

Genes (187):
ABCA4, ABCB1, ABCG2, ACE, ACHE, ACTN3, ADAMTS13, ADD1, ADIPOQ, ADRA2B, AGER, AGT, AGTR1, APC, APOC3, APOE, APP, AR, ARRDC3, ATP5PO, B3GAT3, BDNF, BRCA1, CALCOCO1, CARD8,
CASP9, CAV1, CCL5, CCNA2, CCNB1, CCND1, CCR5, CD14, CDK9, CHEK1, CHPF2, CHRNA4, CHRNA6, CHRNB2, CHRNB3, CHSY3, CNR2, COMT, CREM, CRP, CRX, CST3, CTLA4, CTNNB1, CYBB,
CYP11B2, CYP19A1, CYP1A1, CYP1A2, CYP1B1, CYP21A2, CYP2B6, CYP2E1, DLG1, DNMT3B, DPYD, EGF, EGFR, ERAP1, ERBB2, ERBB3, ESR1, F3, FANCD2, FGA, FGB, FGFR1, FGFR4, FNTB, FOLH1,
GABRA2, GSTM1, GSTP1, GSTT1, H3-4, HDAC9, HGF, HK2, HLA-B, HLA-C, HLA-DQA1, HLA-DQB1, HLA-DRB1, HLA-G, IFNG, IFNL3, IGF2, IGF2R, IKZF3, IL10, IL12A, IL12B, IL18, IL1B, IL1RN,
IL2RB, IL6, IL6R, INSL3, IRS2, IZUMO1, KDM5D, KDR, KIR2DL2, KIR2DS1, KIR3DL1, KLK3, LAMC2, LMNA, LTA, LTBP2, MAPK1, MAPK3, MBL2, MCM6, MDM2, MEF2C, MICA, MKI67, MMP7,
MMP9, MTHFR, MTOR, NAPG, NAT1, NAT2, NBN, NCOA2, NEUROD1, NLRP3, NOS3, NOTCH1, NOTCH4, NPAS2, NQO1, NTF3, OPA1, PCA3, PDGFRB, PGR, PLOD1, PON1, PPARG, PPARGC1A, PPP2R1A,
PPP2R5E, PRG2, PRKCD, PRL, PROZ, PSCA, PSEN1, PSEN2, PTEN, PTGDR, PTPN22, RAD51, RAX, REN, REV1, SEMA3A, SEMA3F, SLC1A4, SLC1A5, SLC6A4, STAT6, TGFB1, TGFBR2, TNF, TNFRSF1A,
TNFRSF1B, TNFSF10, TP53, TP73, TRB, TYMS, UCP2, UGT1A1, VEGFA, XRCC1, XRCC3, ZC3H7B
